Organism: Xenopus tropicalis
Source: Alliance of Genome Resources disease annotations
Evidence codes: IEA electronic annotation

Associated genes (1):
- smc3 (structural maintenance of chromosomes 3): implicated via orthology, IEA based on SMC3 (Dme), SMC3 (Hsa), Smc3 (Mmu)

Disease: Cornelia de Lange syndrome 3
A Cornelia de Lange syndrome that has material basis in heterozygous mutation in the SMC3 gene on chromosome 10q25.2.
Identifier: DOID:0080507
Synonyms: CDLS3; Cornelia De Lange syndrome 3 with or without midline brain defects; SMC3-RELATED CONDITION
Parent terms: is a autosomal dominant disease; is a Cornelia de Lange syndrome
